Gene list: TG(14:0/18:2(9Z,12Z)/18:4(6Z,9Z,12Z,15Z))
Species: Homo sapiens
Database: Harmonizome dataset HMDB Metabolites of Enzymes
Link: http://www.hmdb.ca/metabolites/HMDB42535
Set type: metabolite
Association: protein-metabolite associations by manual literature curation
Measurement: association by literature curation

Genes (34):
LIPA, DGAT2, APOC3, MGLL, PNLIP, PNLIPRP2, MOGAT1, MOGAT3, PNPLA3, LPL, APOB, CES1, CETP, PNLIPRP1, LIPE, LIPG, APOA4, APOA5, LIPC, DGAT1, PLB1, PNPLA4, LIPF, SLC27A1, APOE,
CPT2, CEL, P4HB, APOA1, CPT1A, MOGAT2, CD36, CPT1B, MTTP
